Organism: Homo sapiens
Source: RegNetwork

Targets (15):
CSNK2A1 CSNK2A2 CSNK2B E2F1 ERH GTF2F1 NDRG2 POLR2A POLR2B PRMT5 SNRNP70 SNRPB STK38 TCEA1 WDR77

Regulator: CTDP1 (CTD phosphatase 1)
